Set: poly(A) binding
Organism: Homo sapiens
Source: Harmonizome dataset GO Molecular Function Annotations 2023
Set type: molecular function
Association: gene-molecular function associations from curated gene annotations
Measurement: association by literature curation
Interacting selectively and non-covalently with a sequence of adenylyl residues in an RNA molecule, such as the poly(A) tail, a sequence of adenylyl residues at the 3' end of eukaryotic mRNA. (Gene Ontology, GO_0008143)
Link: http://amigo.geneontology.org/amigo/term/GO:0008143

Genes (26):
- DDX1 (DEAD-box helicase 1)
- DDX3X (DEAD-box helicase 3 X-linked)
- EIF4A3 (eukaryotic translation initiation factor 4A3)
- ELAVL4 (ELAV like RNA binding protein 4)
- HNRNPDL (heterogeneous nuclear ribonucleoprotein D like)
- HNRNPU (heterogeneous nuclear ribonucleoprotein U)
- KHDRBS1 (KH RNA binding domain containing, signal transduction associated 1)
- KHDRBS2 (KH RNA binding domain containing, signal transduction associated 2)
- LARP4 (La ribonucleoprotein 4)
- NLRP6 (NLR family pyrin domain containing 6)
- PABPC1 (poly(A) binding protein cytoplasmic 1)
- PABPC1L (poly(A) binding protein cytoplasmic 1 like)
- PABPC1L2A (poly(A) binding protein cytoplasmic 1 like 2A)
- PABPC3 (poly(A) binding protein cytoplasmic 3)
- PABPC4 (poly(A) binding protein cytoplasmic 4)
- PABPC4L (poly(A) binding protein cytoplasmic 4 like)
- PABPC5 (poly(A) binding protein cytoplasmic 5)
- PABPN1 (poly(A) binding protein nuclear 1)
- PABPN1L (PABPN1 like, cytoplasmic)
- PPIE (peptidylprolyl isomerase E)
- RBMS1 (RNA binding motif single stranded interacting protein 1)
- RBMS2 (RNA binding motif single stranded interacting protein 2)
- RBMS3 (RNA binding motif single stranded interacting protein 3)
- RBPMS (RNA binding protein, mRNA processing factor)
- TIA1 (TIA1 cytotoxic granule associated RNA binding protein)
- ZC3H14 (zinc finger CCCH-type containing 14)
